Organism: Saccharomyces cerevisiae S288C
Source: Saccharomyces Genome Database phenotype annotations

Genes whose perturbation gives this phenotype (3):
- FAR11 (Far11p): null, classical genetics, glucose-replete | post-diauxic, significant increase in the steady-state levels of the gluconeogenic output glucose-6-phosphate in t PMID:38452140
- FAR8 (Far8p): null, classical genetics, glucose-replete | post-diauxic, significant increase in the steady-state levels of the gluconeogenic output glucose-6-phosphate in t PMID:38452140
- PPG1 (putative serine/threonine-protein kinase PPG1): null, classical genetics, glucose-replete | post-diauxic, significant increase in the steady-state levels of the gluconeogenic output glucose-6-phosphate in t PMID:38452140

Phenotype: chemical compound accumulation: increased (D-glucopyranose 6-phosphate)
Parent terms: is a chemical compound accumulation: increased
